AGO4
Homo sapiens, Harmonizome dataset Pathway Commons Protein-Protein Interactions

argonaute RISC catalytic component 4. This gene encodes a member of the Argonaute family of proteins which play a role in RNA interference. The encoded protein is highly basic containing PAZ and PIWI domains, and it may play a role in short-interfering-RNA-mediated gene silencing. This gene is located on chromosome 1 in a cluster of closely related family members including argonaute 3, and eukaryotic translation initiation factor 2C, 1. [provided by RefSeq, Jul 2008] (NCBI Entrez Gene Database, 192670)

Link: http://www.ncbi.nlm.nih.gov/gene/192670
Set type: interacting protein
Association: protein-protein associations from low-throughput or high-throughput protein-protein interaction data
Measurement: association by data aggregation

Genes (77):
ACTB, AGK, AGO2, AGO3, APP, ARF4, ATP5F1C, ATP5ME, CCT5, CDIPT, DBT, DICER1, DNAJA1, DNAJA2, DNAJB11, EEF1A1, EEF1G, EIF4B, EMD, GALK1, H2AC4, HNRNPC, HSP90AA1, HSP90AB1, HSPA1B,
HSPA5, HSPA8, IGF2BP1, IPO8, JAK1, MYCBP, PABPC1, PABPC4, PGAM5, PRDX1, PRMT5, PTGES3, PTS, QPCTL, RBM10, RPL11, RPL12, RPL23, RPL24, RPL27, RPL27A, RPL35, RPL38, RPL8, RPS10P5,
RPS12, RPS18, RPS25, RPS26, RPS3A, RPS5, RPS9, SLC25A1, SLC25A10, SLC25A13, SLC25A22, SLC25A3, SLC25A5, SNRPD2, SSBP1, SUCLA2, TNRC6A, TNRC6B, TNRC6C, TRIM21, TUBA1A, TUBB, TUBB4B, TUFM, UBC,
WDR77, YBX1
